# PD229292

Organism: Homo sapiens
Source: Probes & Drugs

Targets (10):
- BLA(TEM-2): cellular pActivity 5.02
- DNAB: biochemical pActivity 5.49
- FFP: biochemical pActivity 4.1
- FTL (ferritin light chain): biochemical pActivity 4.45
- HSP90AA1 (heat shock protein 90 alpha family class A member 1): biochemical pActivity 5.76
- PAX8 (paired box 8): cellular pActivity 5.03
- PF3D7_1443900: biochemical pActivity 5.53
- RAD51 (RAD51 recombinase): biochemical pActivity 5.66
- RORC (RAR related orphan receptor C): biochemical pActivity 5.35
- TGR: biochemical pActivity 5.15
